Gene class: Elevated expression in colorectal cancer (cell line group)
Species: Homo sapiens
Database: Human Protein Atlas

Genes (287):
- SOX14: (cancer enhanced, 1.1 nTPM)
- ACOX2: (cancer enhanced, 4.0 nTPM)
- MEP1A: (group enriched, 8.0 nTPM)
- MOGAT2 (monoacylglycerol O-acyltransferase 2): (cancer enhanced, 1.0 nTPM)
- GSDMA: (cancer enhanced, 4.3 nTPM)
- LRRC31: (group enriched, 3.9 nTPM)
- TM4SF5: (cancer enhanced, 16.0 nTPM)
- C6orf15: (cancer enhanced, 26.9 nTPM)
- ATP2C2 (ATPase secretory pathway Ca2+ transporting 2): (cancer enhanced, 23.0 nTPM)
- REN: (group enriched, 8.4 nTPM)
- FABP2: (group enriched, 1.8 nTPM)
- PCK1: (group enriched, 6.2 nTPM)
- KCNQ1: (cancer enhanced, 32.2 nTPM)
- TFF3: (cancer enhanced, 184.6 nTPM)
- OR51E1: (group enriched, 1.8 nTPM)
- UNC93A: (group enriched, 6.8 nTPM)
- ADAP1: (cancer enhanced, 123.4 nTPM)
- FFAR4: (cancer enhanced, 4.3 nTPM)
- MT4: (cancer enriched, 13.9 nTPM)
- GAST: (group enriched, 2.5 nTPM)
- MYO15B: (cancer enhanced, 23.4 nTPM)
- USH1C: (cancer enhanced, 76.6 nTPM)
- MYO1A (myosin IA): (cancer enhanced, 18.5 nTPM)
- HSD11B2: (cancer enhanced, 16.0 nTPM)
- ACSL5: (cancer enhanced, 99.3 nTPM)
- FUT2 (fucosyltransferase 2 (H blood group)): (cancer enhanced, 20.9 nTPM)
- SERPINB11: (cancer enhanced, 1.2 nTPM)
- LY6G6F: (cancer enhanced, 1.7 nTPM)
- MUC17: (group enriched, 5.7 nTPM)
- RBP2: (group enriched, 8.3 nTPM)
- DLL4: (cancer enhanced, 4.8 nTPM)
- CDHR1 (cadherin related family member 1): (cancer enhanced, 17.9 nTPM)
- PRAP1: (group enriched, 95.2 nTPM)
- TM4SF4: (group enriched, 35.5 nTPM)
- CDHR5: (cancer enhanced, 3.7 nTPM)
- LY6G6C (lymphocyte antigen 6 family member G6C): (cancer enhanced, 5.6 nTPM)
- GCNT3: (cancer enhanced, 52.0 nTPM)
- STYXL2: (group enriched, 26.8 nTPM)
- UGT1A8: (group enriched, 8.2 nTPM)
- PIWIL4: (cancer enhanced, 5.7 nTPM)
- FUT3: (cancer enhanced, 42.6 nTPM)
- AKR7A3 (aldo-keto reductase family 7 member A3): (cancer enhanced, 19.5 nTPM)
- CIMIP2C: (cancer enhanced, 4.5 nTPM)
- AGR3: (group enriched, 65.3 nTPM)
- TMEM176B: (cancer enhanced, 45.7 nTPM)
- AOC1: (cancer enhanced, 48.4 nTPM)
- PPP1R14D: (cancer enriched, 30.6 nTPM)
- KCNV1: (cancer enhanced, 2.5 nTPM)
- PPP1R1B: (group enriched, 185.6 nTPM)
- REG4: (group enriched, 119.0 nTPM)
- SMOC2: (cancer enhanced, 19.0 nTPM)
- BTNL8: (group enriched, 3.8 nTPM)
- PTPRO: (cancer enhanced, 9.0 nTPM)
- ANKS4B (ankyrin repeat and sterile alpha motif domain containing 4B): (cancer enhanced, 4.6 nTPM)
- LRRC19: (cancer enriched, 1.6 nTPM)
- PROK1: (cancer enhanced, 1.3 nTPM)
- LRRC66 (leucine rich repeat containing 66): (cancer enhanced, 1.4 nTPM)
- TNNC2: (group enriched, 6.6 nTPM)
- SOX30: (cancer enhanced, 1.5 nTPM)
- PRR15L (proline rich 15 like): (cancer enhanced, 47.9 nTPM)
- CASP5: (cancer enriched, 2.4 nTPM)
- LGR6: (cancer enhanced, 8.4 nTPM)
- IYD: (cancer enhanced, 2.8 nTPM)
- ISX: (group enriched, 4.8 nTPM)
- KLK7 (kallikrein related peptidase 7): (group enriched, 23.3 nTPM)
- FAM3D: (group enriched, 29.2 nTPM)
- IL20RA: (cancer enhanced, 17.8 nTPM)
- AXIN2: (cancer enhanced, 121.4 nTPM)
- CLDN3: (cancer enhanced, 169.1 nTPM)
- KRT37: (cancer enhanced, 1.0 nTPM)
- NKD1: (cancer enhanced, 19.6 nTPM)
- TRIM15 (tripartite motif containing 15): (cancer enhanced, 5.2 nTPM)
- SLC5A1: (group enriched, 8.3 nTPM)
- CYP2J2 (cytochrome P450 family 2 subfamily J member 2): (cancer enhanced, 13.3 nTPM)
- GIPC2: (group enriched, 8.4 nTPM)
- GNAT3: (group enriched, 6.2 nTPM)
- IHH: (cancer enhanced, 13.8 nTPM)
- KLK1: (cancer enriched, 12.3 nTPM)
- CDX2: (cancer enriched, 73.2 nTPM)
- KLK10: (cancer enhanced, 80.0 nTPM)
- RETNLB: (cancer enhanced, 1.1 nTPM)
- MUC12: (cancer enriched, 8.7 nTPM)
- APOBEC1: (cancer enriched, 1.4 nTPM)
- VWA2: (cancer enhanced, 10.1 nTPM)
- SELENBP1: (group enriched, 126.9 nTPM)
- BCL2L14: (cancer enhanced, 6.4 nTPM)
- FOXA3: (cancer enhanced, 12.1 nTPM)
- MLXIPL: (cancer enhanced, 20.2 nTPM)
- URAD: (group enriched, 2.9 nTPM)
- UPK3A: (cancer enhanced, 7.4 nTPM)
- CEACAM5: (cancer enhanced, 196.8 nTPM)
- CDHR2 (cadherin related family member 2): (group enriched, 4.1 nTPM)
- COL14A1: (group enriched, 18.5 nTPM)
- TMEM238L: (group enriched, 7.1 nTPM)
- AOAH: (group enriched, 4.5 nTPM)
- HOXB9: (cancer enhanced, 64.6 nTPM)
- KRTAP3-1: (group enriched, 8.4 nTPM)
- NR1I2: (cancer enhanced, 5.3 nTPM)
- MYRIP: (group enriched, 2.0 nTPM)
- TMEM253 (transmembrane protein 253): (cancer enhanced, 3.3 nTPM)
- GAL3ST2: (cancer enriched, 7.5 nTPM)
- TMEM150B: (cancer enhanced, 9.3 nTPM)
- SLC26A3: (cancer enriched, 16.6 nTPM)
- HHLA2: (cancer enhanced, 12.4 nTPM)
- TMEM45B: (cancer enhanced, 56.4 nTPM)
- MUC13: (cancer enhanced, 178.0 nTPM)
- ATOH1: (group enriched, 3.7 nTPM)
- NOS2 (nitric oxide synthase 2): (cancer enhanced, 2.7 nTPM)
- FAM3B: (cancer enhanced, 8.6 nTPM)
- SMIM22 (small integral membrane protein 22): (cancer enhanced, 173.2 nTPM)
- AMBN: (group enriched, 2.5 nTPM)
- MUC2: (group enriched, 4.2 nTPM)
- ANKRD40CL: (cancer enhanced, 11.9 nTPM)
- CEACAM7 (CEA cell adhesion molecule 7): (cancer enhanced, 3.4 nTPM)
- TMT1B (thiol methyltransferase 1B): (cancer enhanced, 44.0 nTPM)
- PRR15: (cancer enhanced, 75.5 nTPM)
- HAAO: (cancer enhanced, 12.5 nTPM)
- ABCB1: (cancer enhanced, 26.0 nTPM)
- REG1A: (group enriched, 64.6 nTPM)
- GGT6: (cancer enhanced, 19.1 nTPM)
- ENTPD8: (cancer enhanced, 5.2 nTPM)
- CST5: (cancer enhanced, 3.0 nTPM)
- HNF4A: (group enriched, 57.4 nTPM)
- EPCAM: (cancer enhanced, 762.9 nTPM)
- LRATD1: (cancer enhanced, 52.2 nTPM)
- SACK1E: (cancer enhanced, 12.3 nTPM)
- MALRD1: (cancer enhanced, 1.2 nTPM)
- CLIC5: (cancer enhanced, 11.2 nTPM)
- SULT1C3: (cancer enhanced, 1.6 nTPM)
- CALCB: (group enriched, 60.6 nTPM)
- MEP1B: (group enriched, 3.1 nTPM)
- EPS8L3: (cancer enhanced, 65.2 nTPM)
- SP5: (cancer enhanced, 14.4 nTPM)
- KRT32: (cancer enhanced, 1.1 nTPM)
- HOXB6: (cancer enhanced, 53.5 nTPM)
- RPTN: (cancer enhanced, 1.3 nTPM)
- SPINK4: (cancer enriched, 146.3 nTPM)
- EDAR: (cancer enhanced, 9.6 nTPM)
- CYP2W1: (group enriched, 10.7 nTPM)
- FASLG: (cancer enriched, 1.3 nTPM)
- CAPN8: (cancer enhanced, 26.4 nTPM)
- TRABD2A: (cancer enhanced, 35.7 nTPM)
- BCL2L15: (group enriched, 16.7 nTPM)
- PPBP: (group enriched, 8.4 nTPM)
- MUC3A: (cancer enhanced, 8.3 nTPM)
- POU5F1B: (cancer enhanced, 6.4 nTPM)
- SMIM44: (cancer enhanced, 1.4 nTPM)
- TMEM176A: (cancer enhanced, 42.1 nTPM)
- GUCY2C: (group enriched, 17.5 nTPM)
- OXGR1: (cancer enhanced, 2.9 nTPM)
- BTNL3: (group enriched, 2.6 nTPM)
- LGALS4: (cancer enhanced, 304.6 nTPM)
- CSN3: (group enriched, 13.8 nTPM)
- TSPAN8: (cancer enhanced, 618.1 nTPM)
- CXCR3: (cancer enhanced, 3.3 nTPM)
- CDH17: (group enriched, 158.4 nTPM)
- BMP4: (cancer enhanced, 279.2 nTPM)
- SLC6A20: (group enriched, 12.9 nTPM)
- CIDEC: (group enriched, 2.2 nTPM)
- PHGR1: (cancer enhanced, 705.6 nTPM)
- MT1G: (cancer enhanced, 107.7 nTPM)
- SERPINA4: (group enriched, 1.5 nTPM)
- C9orf152: (cancer enhanced, 21.0 nTPM)
- HOXA9: (cancer enhanced, 56.5 nTPM)
- LYPD8: (group enriched, 1.3 nTPM)
- HEPHL1: (group enriched, 4.4 nTPM)
- HMGCS2: (cancer enhanced, 63.1 nTPM)
- BNIP5: (cancer enhanced, 3.4 nTPM)
- LHFPL7: (cancer enriched, 7.5 nTPM)
- GPD1: (cancer enhanced, 3.6 nTPM)
- FUT4: (cancer enhanced, 23.2 nTPM)
- TM4SF20: (cancer enhanced, 3.0 nTPM)
- NTRK2: (cancer enhanced, 8.8 nTPM)
- CKMT2: (cancer enhanced, 7.1 nTPM)
- PRR9: (cancer enhanced, 10.4 nTPM)
- HNF1A: (cancer enhanced, 14.9 nTPM)
- CCDC170: (cancer enhanced, 1.1 nTPM)
- SLC52A3: (cancer enhanced, 20.8 nTPM)
- SIGLEC6: (group enriched, 11.8 nTPM)
- CCL24: (cancer enriched, 26.1 nTPM)
- PADI1: (group enriched, 5.3 nTPM)
- SLC39A5: (group enriched, 20.4 nTPM)
- SLC6A7: (cancer enhanced, 1.8 nTPM)
- FUT6 (fucosyltransferase 6): (cancer enhanced, 7.9 nTPM)
- GUCA2B: (cancer enriched, 16.5 nTPM)
- LY6G6D (lymphocyte antigen 6 family member G6D): (cancer enriched, 46.5 nTPM)
- PRSS3: (cancer enhanced, 117.9 nTPM)
- C3orf85: (cancer enhanced, 1.6 nTPM)
- MISP: (cancer enhanced, 104.4 nTPM)
- HOXB8: (cancer enhanced, 50.1 nTPM)
- FGF19: (cancer enhanced, 31.1 nTPM)
- SLC12A2: (cancer enhanced, 106.3 nTPM)
- CLRN3: (group enriched, 37.8 nTPM)
- SI: (cancer enhanced, 1.2 nTPM)
- PLA2G2A (phospholipase A2 group IIA): (cancer enhanced, 84.8 nTPM)
- CDX1: (group enriched, 80.2 nTPM)
- LCN15: (group enriched, 15.7 nTPM)
- FAM151A: (cancer enhanced, 2.7 nTPM)
- H4C11: (cancer enhanced, 1.3 nTPM)
- DEFA6: (group enriched, 5.7 nTPM)
- RLBP1: (group enriched, 3.5 nTPM)
- ANO9: (cancer enhanced, 16.4 nTPM)
- PIGR: (group enriched, 30.9 nTPM)
- SLC6A4: (group enriched, 2.5 nTPM)
- ERN2: (group enriched, 19.5 nTPM)
- NPSR1: (group enriched, 7.6 nTPM)
- FSIP1: (cancer enhanced, 4.0 nTPM)
- CYP4F2: (cancer enhanced, 1.8 nTPM)
- XAGE3 (X antigen family member 3): (group enriched, 3.0 nTPM)
- AKR1C4: (group enriched, 3.6 nTPM)
- XPNPEP2: (cancer enhanced, 1.2 nTPM)
- DPEP1: (cancer enriched, 134.1 nTPM)
- ATP10B: (cancer enhanced, 14.8 nTPM)
- POF1B: (cancer enhanced, 60.1 nTPM)
- IL33: (group enriched, 24.6 nTPM)
- DACH1 (dachshund family transcription factor 1): (cancer enhanced, 10.4 nTPM)
- PDX1: (cancer enhanced, 6.2 nTPM)
- GRIN2B: (cancer enhanced, 1.5 nTPM)
- NAT2: (cancer enriched, 2.2 nTPM)
- CEACAM18: (cancer enhanced, 1.0 nTPM)
- NOSTRIN: (cancer enhanced, 8.4 nTPM)
- MYO7B (myosin VIIB): (cancer enhanced, 10.1 nTPM)
- SLC44A4: (cancer enhanced, 10.7 nTPM)
- CCL15: (group enriched, 24.6 nTPM)
- REG1B: (cancer enhanced, 1.3 nTPM)
- RIPK3: (cancer enhanced, 3.2 nTPM)
- CCNI2: (cancer enhanced, 6.7 nTPM)
- SOWAHA: (cancer enhanced, 3.9 nTPM)
- ODAM: (cancer enhanced, 8.7 nTPM)
- RXFP4: (cancer enhanced, 2.7 nTPM)
- OTC: (cancer enhanced, 1.0 nTPM)
- PIP5K1B: (cancer enhanced, 16.2 nTPM)
- B3GNT8 (UDP-GlcNAc:betaGal beta-1,3-N-acetylglucosaminyltransferase 8): (cancer enhanced, 5.3 nTPM)
- AMN: (cancer enhanced, 7.1 nTPM)
- ASCL2: (group enriched, 59.2 nTPM)
- MOGAT3: (cancer enhanced, 5.6 nTPM)
- GPA33: (cancer enhanced, 100.5 nTPM)
- GUCA2A: (cancer enriched, 11.2 nTPM)
- HEPH: (cancer enhanced, 19.2 nTPM)
- NOXO1: (group enriched, 10.2 nTPM)
- SYNGR4: (cancer enhanced, 18.8 nTPM)
- TRBV12-4: (cancer enhanced, 3.0 nTPM)
- LEFTY1: (group enriched, 10.0 nTPM)
- NOX1: (cancer enriched, 16.4 nTPM)
- CTSE: (group enriched, 28.4 nTPM)
- WNT11: (cancer enhanced, 27.9 nTPM)
- VIL1: (group enriched, 290.7 nTPM)
- FABP1: (cancer enhanced, 909.1 nTPM)
- R3HDML: (cancer enriched, 5.3 nTPM)
- TUBAL3: (cancer enhanced, 3.7 nTPM)
- PAGE4: (group enriched, 5.3 nTPM)
- EVX1: (group enriched, 7.2 nTPM)
- FAM131B (family with sequence similarity 131 member B): (group enriched, 5.8 nTPM)
- RBBP8NL: (cancer enhanced, 7.1 nTPM)
- TRPM5: (cancer enhanced, 1.0 nTPM)
- ASB4 (ankyrin repeat and SOCS box containing 4): (cancer enhanced, 7.9 nTPM)
- MS4A15: (cancer enhanced, 2.1 nTPM)
- SLC35D3: (cancer enhanced, 2.8 nTPM)
- MYOM3: (group enriched, 3.9 nTPM)
- NTSR1: (cancer enhanced, 11.8 nTPM)
- PIWIL1: (group enriched, 3.0 nTPM)
- TLDC2: (cancer enhanced, 9.9 nTPM)
- SH3BGRL2: (cancer enhanced, 34.5 nTPM)
- REG3A: (cancer enriched, 13.6 nTPM)
- KRT20 (keratin 20): (cancer enhanced, 95.3 nTPM)
- CFTR: (cancer enhanced, 24.2 nTPM)
- SEMG1: (cancer enhanced, 1.5 nTPM)
- CYP2B6 (cytochrome P450 family 2 subfamily B member 6): (cancer enhanced, 11.2 nTPM)
- CEL: (cancer enhanced, 16.1 nTPM)
- OLFM4: (group enriched, 123.7 nTPM)
- RNF43: (cancer enhanced, 71.5 nTPM)
- CYP4F12: (cancer enhanced, 5.0 nTPM)
- ANXA13: (cancer enhanced, 18.8 nTPM)
- SMIM31: (cancer enhanced, 4.1 nTPM)
- DEGS2: (cancer enhanced, 11.3 nTPM)
- GPR35: (cancer enhanced, 59.8 nTPM)
- AIFM3 (AIF family member 3): (cancer enhanced, 11.4 nTPM)
- SP6: (cancer enhanced, 22.5 nTPM)
- MT3: (cancer enhanced, 9.5 nTPM)
- SPACA4: (cancer enhanced, 1.3 nTPM)
- GREP1: (group enriched, 4.1 nTPM)
- RNF186: (cancer enhanced, 3.2 nTPM)
- IL22RA1: (cancer enhanced, 11.2 nTPM)
- GPR15LG: (group enriched, 26.7 nTPM)
- KRTAP3-2: (group enriched, 1.8 nTPM)
- DSG4: (cancer enriched, 1.8 nTPM)
- HOXA13: (cancer enhanced, 9.4 nTPM)
